# H3K9me3_mononuclear cell_hg19_1

Organism: Homo sapiens
Source: Harmonizome dataset ENCODE Histone Modification Site Profiles
Set type: histone modification site profile
Association: gene-histone modification site profile associations by modification of histone near gene in cell line
Measurement: histone DNA-binding by ChIP-seq

Genes (145):
- ACOT12 (acyl-CoA thioesterase 12)
- ACTL8 (actin like 8)
- ADAM20P1 (ADAM metallopeptidase domain 20 pseudogene 1)
- AGGF1 (angiogenic factor with G-patch and FHA domains 1)
- ANP32D (acidic nuclear phosphoprotein 32 family member D)
- ARHGAP39 (Rho GTPase activating protein 39)
- BOK (BCL2 family apoptosis regulator BOK)
- BOK-AS1 (BOK antisense RNA 1)
- BPIFA2 (BPI fold containing family A member 2)
- C14orf39 (chromosome 14 open reading frame 39)
- C19orf18 (chromosome 19 open reading frame 18)
- C1orf174 (chromosome 1 open reading frame 174)
- CDR1 (cerebellar degeneration related 1)
- CFAP300 (cilia and flagella associated protein 300)
- CRIPAK
- CYSLTR2 (cysteinyl leukotriene receptor 2)
- DNAJA1P5 (DnaJ heat shock protein family (Hsp40) member A1 pseudogene 5)
- EGR4 (early growth response 4)
- EXO5 (exonuclease 5)
- FEM1C (fem-1 homolog C)
- FLJ39080
- GALR1 (galanin receptor 1)
- HPVC1
- IL3RA (interleukin 3 receptor subunit alpha)
- IQCF3 (IQ motif containing F3)
- KLF14 (KLF transcription factor 14)
- KLRC1 (killer cell lectin like receptor C1)
- KRTAP1-1 (keratin associated protein 1-1)
- LOC100190940
- LOC100506730 (uncharacterized LOC100506730)
- LOC284578
- LOC401320
- LOC650226 (ankyrin repeat domain containing 26 pseudogene)
- LRIF1 (ligand dependent nuclear receptor interacting factor 1)
- MACROD2 (mono-ADP ribosylhydrolase 2)
- MAPK10 (mitogen-activated protein kinase 10)
- MCC (MCC regulator of Wnt signaling pathway)
- MEGF10 (multiple EGF like domains 10)
- MIR1301 (microRNA 1301)
- MIR1912 (microRNA 1912)
- MIR3689A (microRNA 3689a)
- MIR3689E (microRNA 3689e)
- MIR3689F (microRNA 3689f)
- MIR3916 (microRNA 3916)
- MIR4255 (microRNA 4255)
- MIR4422 (microRNA 4422)
- MIR4789 (microRNA 4789)
- MLLT10P1 (MLLT10 pseudogene 1)
- MORC2 (MORC family CW-type zinc finger 2)
- MRGPRD (MAS related GPR family member D)
- MSL3B (MSL complex subunit 3B)
- MTRNR2L4 (MT-RNR2 like 4 (pseudogene))
- NME8 (NME/NM23 family member 8)
- OR1F1 (olfactory receptor family 1 subfamily F member 1)
- OR4K14 (olfactory receptor family 4 subfamily K member 14)
- PCDHA1 (protocadherin alpha 1)
- PCDHA12 (protocadherin alpha 12)
- PCDHA2 (protocadherin alpha 2)
- PCDHA3 (protocadherin alpha 3)
- PCDHA6 (protocadherin alpha 6)
- PCDHB15 (protocadherin beta 15)
- PCDHB19P (protocadherin beta 19 pseudogene)
- PCDHB4 (protocadherin beta 4)
- PCDHB5 (protocadherin beta 5)
- PCDHGA1 (protocadherin gamma subfamily A, 1)
- PCDHGA2 (protocadherin gamma subfamily A, 2)
- PCDHGA3 (protocadherin gamma subfamily A, 3)
- PCDHGA5 (protocadherin gamma subfamily A, 5)
- PCP4L1 (Purkinje cell protein 4 like 1)
- PI4K2B (phosphatidylinositol 4-kinase type 2 beta)
- PPP1R2B (PPP1R2 family member B)
- PRSS38 (serine protease 38)
- PWAR5 (Prader Willi/Angelman region RNA 5)
- PWARSN (Prader Willi/Angelman region RNA, SNRPN neighbor)
- RANBP17 (RAN binding protein 17)
- SGK1 (serum/glucocorticoid regulated kinase 1)
- SIRPD (signal regulatory protein delta)
- SLC25A2 (solute carrier family 25 member 2)
- SLC45A2 (solute carrier family 45 member 2)
- SNAP91 (synaptosome associated protein 91)
- SNORD107 (small nucleolar RNA, C/D box 107)
- SNORD108 (small nucleolar RNA, C/D box 108)
- SNORD109B (small nucleolar RNA, C/D box 109B)
- SNORD116-1 (small nucleolar RNA, C/D box 116-1)
- SNORD116-10 (small nucleolar RNA, C/D box 116-10)
- SNORD116-11 (small nucleolar RNA, C/D box 116-11)
- SNORD116-12 (small nucleolar RNA, C/D box 116-12)
- SNORD116-13 (small nucleolar RNA, C/D box 116-13)
- SNORD116-14 (small nucleolar RNA, C/D box 116-14)
- SNORD116-15 (small nucleolar RNA, C/D box 116-15)
- SNORD116-16 (small nucleolar RNA, C/D box 116-16)
- SNORD116-17 (small nucleolar RNA, C/D box 116-17)
- SNORD116-18 (small nucleolar RNA, C/D box 116-18)
- SNORD116-19 (small nucleolar RNA, C/D box 116-19)
- SNORD116-2 (small nucleolar RNA, C/D box 116-2)
- SNORD116-20 (small nucleolar RNA, C/D box 116-20)
- SNORD116-21 (small nucleolar RNA, C/D box 116-21)
- SNORD116-22 (small nucleolar RNA, C/D box 116-22)
- SNORD116-23 (small nucleolar RNA, C/D box 116-23)
- SNORD116-24 (small nucleolar RNA, C/D box 116-24)
- SNORD116-25 (small nucleolar RNA, C/D box 116-25)
- SNORD116-26 (small nucleolar RNA, C/D box 116-26)
- SNORD116-28 (small nucleolar RNA, C/D box 116-28)
- SNORD116-29 (small nucleolar RNA, C/D box 116-29)
- SNORD116-4 (small nucleolar RNA, C/D box 116-4)
- SNORD116-5 (small nucleolar RNA, C/D box 116-5)
- SNORD116-6 (small nucleolar RNA, C/D box 116-6)
- SNORD116-7 (small nucleolar RNA, C/D box 116-7)
- SNORD116-8 (small nucleolar RNA, C/D box 116-8)
- SNORD12 (small nucleolar RNA, C/D box 12)
- SNORD12B (small nucleolar RNA, C/D box 12B)
- SNORD12C (small nucleolar RNA, C/D box 12C)
- SNORD64 (small nucleolar RNA, C/D box 64)
- SPATA31H1 (SPATA31 subfamily H member 1)
- ST20 (suppressor of tumorigenicity 20)
- ST20-AS1 (ST20 antisense RNA 1)
- ST20-MTHFS (ST20-MTHFS readthrough)
- SWAP70 (switching B cell complex subunit SWAP70)
- TAF7 (TATA-box binding protein associated factor 7)
- TBC1D30 (TBC1 domain family member 30)
- TOX2 (TOX high mobility group box family member 2)
- TRIM44 (TRIM family member 44)
- XCR1 (X-C motif chemokine receptor 1)
- YPEL3 (yippee like 3)
- ZFP37 (ZFP37 zinc finger protein)
- ZFP69 (ZFP69 zinc finger protein)
- ZNF117 (zinc finger protein 117)
- ZNF134 (zinc finger protein 134)
- ZNF137P (zinc finger protein 137, pseudogene)
- ZNF274 (zinc finger protein 274)
- ZNF280B (zinc finger protein 280B)
- ZNF285 (zinc finger protein 285)
- ZNF300 (zinc finger protein 300)
- ZNF300P1 (zinc finger protein 300 pseudogene 1)
- ZNF404 (zinc finger protein 404)
- ZNF439 (zinc finger protein 439)
- ZNF470 (zinc finger protein 470)
- ZNF471 (zinc finger protein 471)
- ZNF502 (zinc finger protein 502)
- ZNF663P (zinc finger protein 663, pseudogene)
- ZNF776 (zinc finger protein 776)
- ZNF847P (zinc finger protein 847, pseudogene)
- ZNF883 (zinc finger protein 883)
- ZSCAN12P1 (zinc finger and SCAN domain containing 12 pseudogene 1)
- ZSCAN18 (zinc finger and SCAN domain containing 18)
